# regulation of gene expression

Organism: Pseudomonas aeruginosa PAO1
Source: Gene Ontology annotations
Aspect: biological process
Further genes annotated only to more specific terms: 544
Evidence codes: IBA biological aspect of ancestor; IDA direct assay; IEA electronic annotation

Any process that modulates the frequency, rate or extent of gene expression. Gene expression is the process in which a gene's coding sequence is converted into a mature gene product (protein or RNA).

Genes annotated directly (1):
- lasR (transcriptional regulator LasR): involved in, IDA PMID:9294432

Genes annotated directly: involved in, IEA (7):
dksA, PA5536, rpoD, fliA, PA0751, rpoS, rpoH

Genes annotated directly: involved in, IBA (7):
cspA, cspD, PA0279, PA0456, PA0961, PA1159, rnc

Identifier: GO:0010468
Parent terms: is a regulation of macromolecule biosynthetic process
Regulates: regulates gene expression
Child terms with annotated genes: regulation of DNA-templated transcription (528); post-transcriptional regulation of gene expression (22); positive regulation of gene expression (8); negative regulation of gene expression (13); regulation of heterochromatin formation (1); epigenetic regulation of gene expression (6); regulation of gene silencing by regulatory ncRNA (1); regulation of mRNA catabolic process (2)
